H-ras messenger RNA (HRAS mRNA)
Therapeutic Target Database, discontinued target

Gene: HRAS
Synonyms: p21ras (mRNA); cHras (mRNA); c-H-ras (mRNA); Transforming protein p21 (mRNA); HaRas (mRNA); Ha-Ras (mRNA); H-Ras-1 (mRNA); GTPase HRas, Nterminally processed (mRNA); GTPase HRas (mRNA)
Class: mRNA target
Function: Ras proteins bind GDP/GTP and possess intrinsic GTPase activity. Involved in the activation of Ras protein signal transduction.

Drugs by highest clinical status
Discontinued in Phase 2: ISIS 2503
Investigative: ISIS 6186; ISIS 2502; ISIS 13920
